GO term: negative regulation of response to cytokine stimulus
Species: Macaca mulatta
Database: Gene Ontology annotations
Description: Any process that decreases the rate, frequency, or extent of a response to cytokine stimulus.
Identifier: GO:0060761
Parent terms: is a negative regulation of response to stimulus; is a regulation of response to cytokine stimulus
Regulates: negatively regulates response to cytokine
Child terms with annotated genes: negative regulation of cytokine-mediated signaling pathway (54); negative regulation of response to type II interferon (4)
Aspect: biological process
Evidence codes: IBA biological aspect of ancestor; IEA electronic annotation

Genes annotated directly (4):
- APOA1 (apolipoprotein A1): involved in, IEA
- KLF4 (KLF transcription factor 4): involved in, IEA
- MAPK7 (mitogen-activated protein kinase 7): involved in, IEA
- SH2B3 (SH2B adaptor protein 3): involved in, IBA; IEA

Further genes annotated to more specific terms (52):
- ACKR5 (atypical chemokine receptor 5)
- ADIPOQ (adiponectin, C1Q and collagen domain containing)
- ANXA4 (annexin A4)
- ARG1 (arginase 1)
- BIRC7 (baculoviral IAP repeat containing 7)
- CACTIN (cactin, spliceosome C complex subunit)
- CCDC3 (coiled-coil domain containing 3)
- DCST1 (DC-STAMP domain containing 1)
- EIF4E2 (eukaryotic translation initiation factor 4E family member 2)
- F2RL1 (F2R like trypsin receptor 1)
- GAS6 (growth arrest specific 6)
- GIGYF2 (GRB10 interacting GYF protein 2)
- GPS2 (G protein pathway suppressor 2)
- H2BC11 (H2B clustered histone 11)
- IL1RN (interleukin 1 receptor antagonist)
- IL36RN (interleukin 36 receptor antagonist)
- IRAK3 (interleukin 1 receptor associated kinase 3)
- ISG15 (ISG15 ubiquitin like modifier)
- METTL3 (methyltransferase 3, N6-adenosine-methyltransferase complex catalytic subunit)
- MMP12 (matrix metallopeptidase 12)
- MUL1 (mitochondrial E3 ubiquitin protein ligase 1)
- NAIP (NLR family apoptosis inhibitory protein)
- NLRC5 (NLR family CARD domain containing 5)
- NOL3 (nucleolar protein 3)
- NR1H4 (nuclear receptor subfamily 1 group H member 4)
- OAS1 (2'-5'-oligoadenylate synthetase 1)
- OAS3 (2'-5'-oligoadenylate synthetase 3)
- OTOP1 (otopetrin 1)
- OTUD4 (OTU deubiquitinase 4)
- PADI2 (peptidyl arginine deiminase 2)
- PALM3 (paralemmin 3)
- PARP14 (poly(ADP-ribose) polymerase family member 14)
- PTPN2 (protein tyrosine phosphatase non-receptor type 2)
- PTPRC (protein tyrosine phosphatase receptor type C)
- PYDC2 (pyrin domain containing 2)
- RAD51D (RAD51 paralog D)
- RNF113A (ring finger protein 113A)
- ROBO1 (roundabout guidance receptor 1)
- SAMHD1 (SAM and HD domain containing deoxynucleoside triphosphate triphosphohydrolase 1)
- SLIT2 (slit guidance ligand 2)
- SLIT3 (slit guidance ligand 3)
- SORL1 (sortilin related receptor 1)
- STAP1 (signal transducing adaptor family member 1)
- STAT2 (signal transducer and activator of transcription 2)
- TAX1BP1 (Tax1 binding protein 1)
- TRAIP (TRAF interacting protein)
- TREM2 (triggering receptor expressed on myeloid cells 2)
- TTLL12 (tubulin tyrosine ligase like 12)
- USP18 (ubiquitin specific peptidase 18)
- USP25 (ubiquitin specific peptidase 25)
- XIAP (X-linked inhibitor of apoptosis)
- YTHDF2 (YTH N6-methyladenosine RNA binding protein F2)
